Organism: Mycobacterium tuberculosis H37Rv
Source: iModulonDB, dataset modulome
Method: independent component analysis of an RNA expression compendium
Expression variance explained: 0.36%

Member genes:
- iniB (Rv0341): isoniazid inducible protein IniB
- iniA (Rv0342): isoniazid inductible protein IniA [Function unknown]
- iniC (Rv0343): iIsoniazid inductible protein IniC [Function unknown]

iModulon: IniR iModulon
Regulator: iniR
Function: Transcription factor that regulates the expression of the ini operon (iniBAC)
Category: Antibiotic
Overlap with the known regulon: precision 10%, recall 100%
